Organism: Saccharomyces cerevisiae S288C
Source: Gene Ontology annotations
Aspect: cellular component
Evidence codes: IBA biological aspect of ancestor; IDA direct assay; IMP mutant phenotype

Genes annotated directly (4):
- CSM4 (Csm4p): part of, IMP PMID:32059771
- MPS2 (Mps2p): is active in, IDA PMID:32967926 | part of, IMP PMID:32059771
- MPS3 (Mps3p): part of, IBA
- MYO2 (myosin 2): part of, IMP PMID:32059771

GO term: meiotic nuclear membrane microtubule tethering complex
A nuclear membrane protein complex which connects the nuclear outer and inner membranes together, and links links the nuclear lumen to cytoplasmic microtubules during meiosis.
Identifier: GO:0034993
Synonyms: LINC complex; LInker of Nucleoskeleton and Cytoskeleton complex; SUN-KASH complex
Parent terms: is a nuclear membrane microtubule tethering complex; part of microtubule organizing center attachment site
